Organism: Homo sapiens
Source: miEAA, NPInter mature

microRNAs (35):
- hsa-miR-1271-3p
- hsa-miR-129-5p
- hsa-miR-130a-3p
- hsa-miR-130b-3p
- hsa-miR-140-3p
- hsa-miR-152-3p
- hsa-miR-154-3p
- hsa-miR-181b-3p
- hsa-miR-182-3p
- hsa-miR-199b-5p
- hsa-miR-205-5p
- hsa-miR-224-5p
- hsa-miR-28-3p
- hsa-miR-301a-3p
- hsa-miR-301b-3p
- hsa-miR-3139
- hsa-miR-320b
- hsa-miR-320c
- hsa-miR-320d
- hsa-miR-340-5p
- hsa-miR-362-5p
- hsa-miR-3666
- hsa-miR-376a-3p
- hsa-miR-376b-3p
- hsa-miR-382-5p
- hsa-miR-4295
- hsa-miR-4429
- hsa-miR-454-3p
- hsa-miR-487a-3p
- hsa-miR-488-3p
- hsa-miR-500b-5p
- hsa-miR-668-3p
- hsa-miR-708-3p
- hsa-miR-9-5p
- hsa-miR-96-5p

microRNA set: LINC00909
